# FGF9

Organism: Homo sapiens
Source: miEAA, NPInter precursor

microRNAs (2):
hsa-mir-148a, hsa-mir-148b
